GO term: dynein complex binding
Species: Gallus gallus
Database: Gene Ontology annotations
Description: Binding to a dynein complex, a protein complex that contains two or three dynein heavy chains and several light chains, and has microtubule motor activity.
Identifier: GO:0070840
Parent terms: is a protein-containing complex binding
Aspect: molecular function
Evidence codes: IBA biological aspect of ancestor; IEA electronic annotation

Genes annotated directly (6):
- BICD1 (BICD cargo adaptor 1): enables, IEA; IBA
- BICD2 (BICD cargo adaptor 2): enables, IEA; IBA
- CENPF (centromere protein F): enables, IEA; IBA
- DCTN6 (dynactin subunit 6): enables, IBA; IEA
- DNAAF1 (dynein axonemal assembly factor 1): enables, IBA; IEA
- LRRIQ1 (leucine rich repeats and IQ motif containing 1): enables, IBA

Genes annotated directly: enables, IEA (9):
- SMC3 (structural maintenance of chromosomes 3)
- NUMA1 (nuclear mitotic apparatus protein 1)
- DNAAF8 (dynein axonemal assembly factor 8)
- ATMIN (ATM interactor)
- RAB7L1 (RAB7, member RAS oncogene family-like 1)
- PPP1R42 (protein phosphatase 1 regulatory subunit 42)
- APC (APC, WNT signaling pathway regulator)
- PAFAH1B1 (platelet activating factor acetylhydrolase 1b regulatory subunit 1)
- TPR (translocated promoter region, nuclear basket protein)
